Organism: Caenorhabditis elegans
Source: Gene Ontology annotations
Aspect: molecular function
Evidence codes: IMP mutant phenotype

Genes annotated directly (1):
- unc-1 (Band 7 domain-containing protein;Protein unc-1): enables, IMP (has input unc-9) PMID:17658257

Further genes annotated to more specific terms (27):
exp-2, F19C7.8, F20D6.8, inx-19, kvs-1, kvs-2, kvs-3, kvs-4, kvs-5, mec-2, mps-1, mps-3, mps-4, nsy-4, stim-1, stn-1, sto-1, sto-4, sto-6, sup-10, unc-24, unc-36, unc-93, W04C9.5, wnk-1,
Y52B11A.4, Y92H12A.2

GO term: ion channel regulator activity
Modulates the activity of a channel via direct interaction with it. A channel catalyzes energy-independent facilitated diffusion, mediated by passage of a solute through a transmembrane aqueous pore or channel.
Identifier: GO:0099106
Parent terms: is a channel regulator activity
Child terms with annotated genes: calcium channel regulator activity (9); ion channel inhibitor activity (10); potassium channel regulator activity (12); sodium channel regulator activity (1)
